# macropinocytosis

Organism: Rattus norvegicus
Source: Gene Ontology annotations
Aspect: biological process
Evidence codes: IEA electronic annotation; IMP mutant phenotype; ISO sequence orthology; ISS sequence or structural similarity

An endocytosis process that results in the uptake of liquid material by cells from their external environment by the 'ruffling' of the cell membrane to form heterogeneously sized intracellular vesicles called macropinosomes, which can be up to 5 micrometers in size.

Genes annotated directly (3):
- Dnm2 (dynamin 2): involved in, IMP PMID:18003703
- Kcnn4 (potassium calcium-activated channel subfamily N member 4): involved in, ISO
- Mapkapk3 (MAPK activated protein kinase 3): involved in, ISS; IEA; ISO

Genes annotated directly: involved in, IEA; ISO (5):
Carmil1, Dock2, Mapkapk2, Pycard, Snx33

Shown not to apply (1):
- Rab34 (RAB34, member RAS oncogene family): involved in, ISO

Identifier: GO:0044351
Parent terms: is a pinocytosis
